# muscular dystrophy-dystroglycanopathy (congenital with brain and eye anomalies), type A6

Organism: Homo sapiens
Source: GenCC gene-disease validity submissions

Genes (1):
- LARGE1 (LARGE xylosyl- and glucuronyltransferase 1): strong (autosomal recessive, Genomics England PanelApp); strong (autosomal recessive, PanelApp Australia) PMID:12966029 PMID:17436019

Identifier: MONDO:0013158
